# PMC5987482-12864 2018 4810 MOESM6 ESM.xlsx-comb NonRisk down-Unnamed 13

Organism: Homo sapiens
Source: Enrichr library Rummagene signatures
Set type: gene sets mined from supplementary tables of open-access papers
Resource: https://rummagene.com/

Labelled down (62):
H2BC11 ID1 H2BC5 LAMA5 ITGA8 PRKCB ITGA7 H4C5 LAMA1 MAPK8 MACROH2A2 C4A H4C12 H4C11 C4B_2 MYLK4 H2AC8 H4C15 H4C16 H4C6 H4C2 C4B PIP5K1C LAMB2 C1S
SRC H2AC21 H2AC20 C5 PARVB BAD H4C4 ITGA11 H2AC18 H2AC19 HLA-DQB2 VAV2 H4C1 H2AC4 H4C8 THBS4 H4C3 PDGFRA H2BC18 HLA-DQB1 H4C14 VAV3 COL2A1 H2BC13 SHC3
H4C9 THBS3 COL6A1 HLA-DRA PGF VEGFC ITGA3 MYL11 COL6A2 MYLK PAK3 H4C13

Study: PMC5987482
